Organism: Pseudomonas aeruginosa PAO1
Source: Gene Ontology annotations
Aspect: biological process
Evidence codes: IEA electronic annotation

Genes annotated directly (1):
- PA4606 (hypothetical protein): involved in, IEA

Further genes annotated to more specific terms (16):
cysI, PA3403, PA3313, relA, PA2033, fumC2, PA3936, ppx, PA3938, phoR, PA4351, cysN, PA2328, PA2327, PA1786, PA3448

GO term: cellular response to starvation
Any process that results in a change in state or activity of a cell (in terms of movement, secretion, enzyme production, gene expression, etc.) as a result of deprivation of nourishment.
Identifier: GO:0009267
Parent terms: is a cellular response to nutrient levels; is a cellular response to stress; is a response to starvation
Child terms with annotated genes: cellular response to nitrogen starvation (1); cellular response to sulfate starvation (6); cellular response to iron ion starvation (2); cellular response to sulfur starvation (3); stringent response (1); cellular response to phosphate starvation (4)
